social behavior (GO:0035176)
Rattus norvegicus, miEAA, GO Annotations indirect mature

microRNAs (14):
- rno-miR-21-3p
- rno-miR-216a-5p
- rno-let-7d-5p
- rno-miR-21-5p
- rno-miR-23a-3p
- rno-miR-144-3p
- rno-miR-26b-5p
- rno-miR-132-3p
- rno-miR-203a-3p
- rno-miR-351-5p
- rno-miR-500-3p
- rno-miR-26a-5p
- rno-miR-212-3p
- rno-miR-145-5p
